Organism: Xenopus laevis
Source: Gene Ontology annotations
Aspect: molecular function
Evidence codes: IEA electronic annotation; ISS sequence or structural similarity

Genes annotated directly (1):
- echdc1.L (ethylmalonyl-CoA decarboxylase 1 L homeolog): enables, ISS

Genes annotated directly: enables, IEA (7):
acmsd.L, coq4.L, ddc.L, gad1.2.S, gad1.L, gad1.S, mvd.L

Further genes annotated to more specific terms (26):
uxs1.S pisdl.L pck1.S urad.L pck2.S amd1.S umps.L acod1lb.L odc1.L urod.L odc1.S uxs1.L pck1.L fahd1.L acod1.L ddt.L pisd.L pisd.S ddt.S ggcx.L pck2.L azin2.S bkgd.L amd1.L urod.S
mlycd.S

GO term: carboxy-lyase activity
Catalysis of the nonhydrolytic addition or removal of a carboxyl group to or from a compound.
Identifier: GO:0016831
Synonyms: decarboxylase activity
Parent terms: is a carbon-carbon lyase activity
Child terms with annotated genes: aminocarboxymuconate-semialdehyde decarboxylase activity (1); adenosylmethionine decarboxylase activity (2); aromatic-L-amino-acid decarboxylase activity (1); diphosphomevalonate decarboxylase activity (1); glutamate decarboxylase activity (2); methyl/ethyl malonyl-CoA decarboxylase activity (1); ornithine decarboxylase activity (3); orotidine-5'-phosphate decarboxylase activity (1); phosphatidylserine decarboxylase activity (3); phosphoenolpyruvate carboxykinase activity (4); uroporphyrinogen decarboxylase activity (2); gamma-glutamyl carboxylase activity (1); oxaloacetate decarboxylase activity (1); D-dopachrome decarboxylase activity (2); aconitate decarboxylase activity (2); dehydro-L-gulonate decarboxylase activity (1); UDP-glucuronate decarboxylase activity (2); malonyl-CoA decarboxylase activity (1); 2-oxo-4-hydroxy-4-carboxy-5-ureidoimidazoline decarboxylase activity (1); 4-hydroxy-3-methoxy-5-polyprenylbenzoate decarboxylase activity (1)
